Organism: Candidozyma auris
Source: Gene Ontology annotations
Aspect: biological process
Evidence codes: IEA electronic annotation

Genes annotated directly (2):
- B9J08_000288: acts upstream of or within, IEA
- RHO1 (Rho family GTPase RHO1): acts upstream of or within, IEA

Further genes annotated to more specific terms (7):
- B9J08_000822
- B9J08_000984
- B9J08_002053
- B9J08_003241
- B9J08_003868
- B9J08_004116
- TAO3

GO term: regulation of establishment or maintenance of cell polarity regulating cell shape
Any process that modulates the frequency, rate or extent of establishment or maintenance of cell polarity regulating cell shape.
Identifier: GO:2000769
Parent terms: is a regulation of cell shape; is a regulation of establishment or maintenance of cell polarity
Regulates: regulates establishment or maintenance of cell polarity regulating cell shape
Child terms with annotated genes: regulation of establishment or maintenance of bipolar cell polarity regulating cell shape (7); positive regulation of establishment or maintenance of cell polarity regulating cell shape (4)
